Organism: Homo sapiens
Source: DSigDB
Evidence: ChEMBL activity

Targets (30):
- GALK1 (galactokinase 1): Potency 23690.6 nM
- ATAD5 (ATPase family AAA domain containing 5): Potency 8196.1 nM
- CASP1 (caspase 1): Potency 25118.9 nM
- FEN1 (flap structure-specific endonuclease 1): Potency 11917.3 nM
- PIN1 (peptidylprolyl cis/trans isomerase, NIMA-interacting 1): Potency 9528.3 nM
- RECQL (RecQ like helicase): Potency 5011.9 nM; Potency 22387.2 nM; Potency 12589.3 nM; Potency 14125.4 nM
- DRD1 (dopamine receptor D1): Potency 22387.2 nM
- ESR1 (estrogen receptor 1): IC50 2551.34 nM
- USP2 (ubiquitin specific peptidase 2): Potency 5211.9 nM
- CYP3A4 (cytochrome P450 family 3 subfamily A member 4): Potency 31622.8 nM
- MAPT (microtubule associated protein tau): Potency 22387.2 nM; Potency 19952.6 nM; Potency 25118.9 nM; Potency 28183.8 nM
- HPGD (15-hydroxyprostaglandin dehydrogenase): Potency 35481.3 nM; Potency 12589.3 nM; Potency 14125.4 nM; Potency 8912.5 nM
- MCL1 (MCL1 apoptosis regulator, BCL2 family member): IC50 1523.1 nM
- POLB (DNA polymerase beta): Potency 562.3 nM
- MPHOSPH8 (M-phase phosphoprotein 8): Potency 15003.0 nM
- ALOX15B (arachidonate 15-lipoxygenase type B): Potency 10000.0 nM; Potency 3548.1 nM; Potency 5011.9 nM
- GAA (alpha glucosidase): Potency 8912.5 nM
- MAPK1 (mitogen-activated protein kinase 1): Potency 25118.9 nM
- HSD17B10 (hydroxysteroid 17-beta dehydrogenase 10): Potency 5011.9 nM; Potency 7943.3 nM
- EHMT2 (euchromatic histone lysine methyltransferase 2): Potency 35481.3 nM; Potency 9466.2 nM
- CASP7 (caspase 7): Potency 12589.3 nM
- BLM (BLM RecQ like helicase): Potency 28183.8 nM; Potency 17782.8 nM; Potency 31622.8 nM; Potency 35481.3 nM
- CBX1 (chromobox 1): Potency 10000.0 nM
- TP53 (tumor protein p53): Potency 19952.6 nM
- KAT2A (lysine acetyltransferase 2A): Potency 19952.6 nM; Potency 7943.3 nM; Potency 10000.0 nM
- THRB (thyroid hormone receptor beta): Potency 31622.8 nM; Potency 35481.3 nM; Potency 39810.7 nM; Potency 17782.8 nM
- BCL2L1 (BCL2 like 1)
- KDM4E (lysine demethylase 4E): Potency 7943.3 nM; Potency 3548.1 nM; Potency 6309.6 nM; Potency 7079.5 nM
- MTOR (mechanistic target of rapamycin kinase): Potency 2612.2 nM; Potency 14689.2 nM
- BAZ2B (bromodomain adjacent to zinc finger domain 2B): Potency 15848.9 nM

Compound: gossypol
